# hsa-miR-4294

Organism: Homo sapiens
Source: Harmonizome dataset TargetScan Predicted Conserved microRNA Targets
Set type: microRNA
Association: target gene-microRNA associations predicted using conserved miRNA seed sequences
Measurement: association by computational motif search

Genes (166):
ZNF654, SPOCK1, MAP3K20, MSX2, ZNRF3, ZNF668, SLC30A1, AGBL1, TFG, PMP22, TPX2, CLMP, GPR156, IGDCC3, DPP4, WIPF2, CELF4, PPM1A, SSR2, ARGFX, ORMDL3, IL12RB2, LRRTM2, ZSCAN30, SEC22B,
ZNF148, STYXL2, LHFPL2, PDZD11, POU6F1, EZR, SEPTIN8, KAT14, HIF1AN, CSNK1D, TCERG1, HDLBP, SNX33, HES7, CKMT1B, RBBP4, VIPAS39, MEIS2, SLC12A5, PCBP4, RTF2, FBRS, MED6, GUCY1A2, ACO2,
RASSF8, TNPO3, XTBD1, CALCR, KLHDC10, NAT9, KRAS, GABRB2, PAX8, CTNND1, ARPC4, TKFC, MCU, AMBRA1, ITGA5, GDAP2, LENEP, DNAJA2, SF1, R3HDM1, PCDHGC4, PCDHGB3, PCDHGA2, STK4, PCDHGB2,
PCDHGB1, PCDHGA5, PCDHGA4, PCDHGA7, PCDHGA6, PCDHGA1, PCDHGA3, PCDHGA8, PCDHGA10, PCDHGA9, PCDHGC3, PCDHGA12, PCDHGA11, PCDHGB4, PCDHGB6, PCDHGB7, PCDHGC5, PCDHGB5, UNC5C, SNX18, KCNMA1, NFE2L1, PITPNB, WTAP, XPR1,
LMO4, GRIA2, GALNT16, GATA4, TMEM260, RNF44, KREMEN1, FMOD, HOXB6, TMEM35A, PRICKLE2, ZNF618, IER5, MLXIP, BTRC, MYORG, ADAR, ADCY5, SAMD10, ZHX2, GCC1, SLC26A6, SMG5, FBXL20, SRSF1,
NRGN, SREK1IP1, AGAP3, COL4A6, ZSCAN32, HMG20A, ARHGAP26, NLGN2, TGIF2, CEP350, ZKSCAN8, TMEM245, SLC35F1, KPNA4, RAPGEF2, RBFOX2, HS2ST1, NALF2, PLEKHA8, VSTM4, PLXDC1, PDK3, PHC2, PSMF1, SMIM43,
ATP1B4, CRTAP, GOLT1B, ZNF655, THRB, SFRP1, FOXP4, PEG10, SHPK, ONECUT2, NMT1, FRAS1, PPARGC1B, DCLK1, NEXMIF, RLIM

Link: http://www.targetscan.org/cgi-bin/targetscan/vert_70/targetscan.cgi?mirg=hsa-miR-4294
